microRNA set: NRG1
Species: Homo sapiens
Database: miEAA, miRTarBase mature

microRNAs (2):
hsa-miR-124-3p, hsa-miR-125a-3p
